TG(18:3(6Z,9Z,12Z)/22:2(13Z,16Z)/20:5(5Z,8Z,11Z,14Z,17Z))
Homo sapiens, Harmonizome dataset HMDB Metabolites of Enzymes

Link: http://www.hmdb.ca/metabolites/HMDB53135
Set type: metabolite
Association: protein-metabolite associations by manual literature curation
Measurement: association by literature curation

Genes (34):
APOA1, APOA4, APOA5, APOB, APOC3, APOE, CD36, CEL, CES1, CETP, CPT1A, CPT1B, CPT2, DGAT1, DGAT2, LIPA, LIPC, LIPE, LIPF, LIPG, LPL, MGLL, MOGAT1, MOGAT2, MOGAT3,
MTTP, P4HB, PLB1, PNLIP, PNLIPRP1, PNLIPRP2, PNPLA3, PNPLA4, SLC27A1
